TWIST2 (twist family bHLH transcription factor 2)
Homo sapiens, ChEA3 tissue library, muscle

Content: genes co-expressed with the factor in samples of this tissue

Co-expressed genes (300):
MRGPRF, ADM, PLEKHO2, FOXF2, CAMK2N1, LRRN4CL, NKX6-1, RECK, TCF21, NR2F1, PODN, OSR2, ADAM33, CTSK, TIMP2, PRSS12, C1S, BDKRB2, QSOX1, C1R, NBL1, LAYN, GPNMB, CTSA, PGM5P4,
CLDN23, IGFBP4, SERPING1, FGFR1, ELANE, PLPP3, RP5-1024G6.9, GRK5, MMP2, NUMBL, LTBP4, CBLN3, ADGRD1, NFATC4, SPON2, TSPAN5, MXRA8, NTN1, TWSG1, RSPO1, ANKRD53, EPHB6, SOCS1, PIANP, GDF10,
AC234582.1, SOD3, PCDHGA12, CD248, ADAMTS8, DIPK1A, ZFP36L2, ABCC1, EVA1B, MDGA1, F2RL2, SSH3, TMEM119, SGSH, PRRT1, TEX29, RARG, CALHM2, MAN2B1, LLNLR-271C9.1, RAB3IL1, SCPEP1, CLIC6, PCOLCE, RARRES1,
GJC2, SNX33, TMEM35A, CD81, PPM1M, G6PD, LTBR, C14orf132, NPM2, RPS6KA2, VSIR, CPA6, NAALADL1, MFAP4, LRP10, TBC1D2B, FOXF1, STEAP1, DEPP1, CYBRD1, LPAR1, PRELP, RP11-579D7.8, GREM1, CLIP3,
HPS1, SNX9, NCAM2, FOXQ1, S1PR2, PIK3IP1, ROM1, CDIPT, IRX2-DT, MUC1, BMP4, SMPD1, EPAS1, MAPK3, ITIH5, ST6GALNAC6, ATP8B2, CES1, C1RL, GRN, ATP6V0CP3, HSD17B11, FAM86GP, EML3, LGALS3,
CACNB3, MYO1D, GJD3, JDP2, RP11-18O15.1, SMPDL3A, CREBL2, SEMA3B, SLC67A1-AS, NPR2, VAT1, SLC29A3, NFE2L2, BASP1, C10orf105, SLC2A10, EHBP1, FOLR3, CLCA2, TNFRSF1A, FBLN5, PEPD, RDH10, ABHD17C, HEXB,
MOXD1, KDSR, FTH1, PERP, PCSK2, SMIM43, MAP3K12, HS1BP3, DCN, CTSO, PLXNC1, SLC61A1, WASHC2A, HR, C17orf58, STAT6, MAPK10, LRRC18, GOLPH3, GLMP, ACKR4, MGAT4B, FCGRT, ARHGAP20, FAM180A,
SHC3, ETHE1, PLTP, OLFML1, USP44, TMCO4, TPP1, CYP2U1, METRNL, DRAM1, ZDHHC1, RIPOR3, TRBV7-9, IDUA, RAB29, EMILIN1, MAN2B2, GSTM5, EPS8L2, TSPAN4, FBLN1, CLU, MAPK7, TRBV5-8, GSDMD,
CABLES1, CD302, SLC45A1, TTC7A, IL15RA, FMOD, GUCY1B1, FBLN2, CDC42EP4, ERMAP, CRTAP, APPL2, CYB5R3, AADACL4, DENND2A, PABPC1P4, B3GALT4, NIPAL3, CHI3L2, CYGB, VAMP4, XG, HEBP1, HGSNAT, TRADD,
MGAT1, ADH5, FAM167B, NAGPA, EHD2, GNL1, PRRX2, VASN, COL6A2, RASL11A, CXCL12, RRAGC, KANK2, AKR1C1, PIP5K1C, NAGLU, RAB13, OSBPL5, PALM, MXD4, C9orf50, MMP17, GTF2IP1, TMEM198B, SEPTIN10P1,
LY6E, RP11-100G15.7, TBX2, CDC42EP2, CEMIP, NADK, RARRES2, RAI2, OSR1, MICALL2, ANGPTL2, RP4-640E24.1, EFEMP2, TMEM47, TPST1, ANKDD1A, TRPV4, FAM107B, PYCARD, ZFYVE21, SCARA3, OAF, PLEKHM1, MROH6, RP11-157J24.1,
PIK3R2, SLC8B1, OR7E102P, FTL, C6orf89, LITAF, CNP, CPZ, HRH1, KCNJ5-AS1, SERP2, ATP5PBP5, HHEX, STOM, ABHD15, STS, PAMR1, ADH1B, FIBIN, RHBDF1, SORBS3, ANXA4, GPR108, RAB34, CORO1B
